GOBP_POSITIVE_REGULATION_OF_PROTEIN_SECRETION
Homo sapiens, MSigDB 2026.2.Hs, GO biological process

positive regulation of protein secretion

Exact source: GO:0050714

Members (138):
AACS, ABAT, ABCC8, ABCG1, ACHE, ACSL4, ADAM8, ADAM9, ADCY8, ADORA2A, ALDOA, ANG, ANKRD1, APBB1, APBB3, ARF6, ARRB1, ATP13A2, BAD, BAIAP3, BLK, BMP6, BSG, C1QTNF3, C2CD2L,
CACNA2D1, CACNG4, CAMP, CAPN10, CARTPT, CASR, CD2AP, CD33, CD38, DNM1L, DOC2B, DYNLL1, EFNA5, EXPH5, F2RL1, FFAR1, FGA, FGB, FGG, FRMD4A, GCG, GCK, GHRL, GIPR, GLUD1,
GNAS, GOLPH3, GOLPH3L, GPER1, GPLD1, GPRC6A, HCAR2, HLA-DRB1, HNF1A, IER3IP1, IGF1, IL13, IL1A, INS, IRS2, ISL1, JAK2, LRRC8A, MCU, MIR199B, MLXIPL, MRGPRE, MYH10, MYO18A, MYRIP,
NADK, NEUROD1, NKX6-1, NLGN2, NMU, NNAT, NR0B2, NR1H4, OR51E2, OSBP, OXCT1, PCK2, PDX1, PLA2G1B, PLA2G6, POFUT3, POFUT4, PPARD, PPARG, PPIA, PPID, PPP3CB, PRKACA, PRKACB, PRKACG,
PRKCA, PRKN, PSMD9, PTPN23, RAC1, RAPGEF3, RAPGEF4, RBP4, RFX6, RPH3AL, SIRT3, SIRT6, SLC2A2, SLC30A8, SOX4, STX4, SYBU, SYTL4, TARDBP, TCF7L2, TGFB1, TGFB2, TGFB3, TLR2, TLR4,
TM7SF3, TMED10, TMEM181, TREM2, TRPA1, TRPM4, TRPM5, TUNAR, UCN3, UNC13B, VEGFC, VPS35, WLS
